SLV 320
Homo sapiens, DSigDB

Evidence: Therapeutic Target Database

Inhibitor (4):
- ADORA1 (adenosine A1 receptor)
- ADORA2A (adenosine A2a receptor)
- ADORA2B (adenosine A2b receptor)
- ADORA3 (adenosine A3 receptor)

Antagonist (1):
ADORA1

Drug s (1):
ADORA1
